GO term: cellular response to triacyl bacterial lipopeptide
Species: Canis lupus familiaris
Database: Gene Ontology annotations
Description: Any process that results in a change in state or activity of a cell (in terms of movement, secretion, enzyme production, gene expression, etc.) as a result of a triacylated bacterial lipopeptide stimulus.
Identifier: GO:0071727
Synonyms: cellular response to triacylated bacterial lipoprotein
Parent terms: is a cellular response to bacterial lipopeptide; is a response to triacyl bacterial lipopeptide
Aspect: biological process
Evidence codes: IBA biological aspect of ancestor; IEA electronic annotation; ISS sequence or structural similarity

Genes annotated directly (2):
- TLR1 (toll like receptor 1): involved in, IBA; IEA
- TLR2 (toll like receptor 2): involved in, ISS
